microRNA set: Bbx
Species: Mus musculus
Database: miEAA, miRTarBase mature

microRNAs (7):
mmu-miR-1192, mmu-miR-3065-5p, mmu-miR-3084-3p, mmu-miR-3103-3p, mmu-miR-344f-5p, mmu-miR-452-3p, mmu-miR-495-3p
